# TMEM243

Organism: Homo sapiens
Source: miEAA, NPInter mature

microRNAs (34):
hsa-miR-1271-3p hsa-miR-33a-3p hsa-miR-3129-5p hsa-miR-488-3p hsa-miR-374b-3p hsa-miR-25-3p hsa-miR-363-5p hsa-miR-367-3p hsa-miR-22-3p hsa-miR-409-5p hsa-miR-410-3p hsa-miR-196b-3p hsa-miR-92a-1-5p hsa-miR-1224-3p hsa-miR-145-3p hsa-miR-433-3p hsa-miR-374a-3p hsa-miR-7-2-3p hsa-miR-6835-3p hsa-miR-4500 hsa-miR-186-3p hsa-miR-6884-5p hsa-miR-361-3p hsa-miR-92b-3p hsa-miR-199b-5p
hsa-miR-28-3p hsa-miR-103a-2-5p hsa-miR-199a-5p hsa-miR-96-5p hsa-miR-129-5p hsa-miR-5195-3p hsa-miR-4458 hsa-miR-140-3p hsa-miR-33b-3p
